Organism: Homo sapiens
Source: miEAA, miRTarBase mature

microRNAs (78):
- hsa-miR-5586-3p
- hsa-miR-1294
- hsa-miR-4779
- hsa-miR-4785
- hsa-miR-3689b-3p
- hsa-miR-30c-1-3p
- hsa-miR-6799-5p
- hsa-miR-99b-3p
- hsa-miR-92a-1-5p
- hsa-miR-6761-5p
- hsa-miR-4501
- hsa-miR-6788-5p
- hsa-miR-3934-5p
- hsa-miR-4504
- hsa-miR-4728-5p
- hsa-miR-6086
- hsa-miR-6779-5p
- hsa-miR-4294
- hsa-miR-4270
- hsa-miR-1827
- hsa-miR-4693-3p
- hsa-miR-6815-5p
- hsa-miR-4659b-5p
- hsa-miR-99a-3p
- hsa-miR-6777-5p
- hsa-miR-6780a-5p
- hsa-miR-764
- hsa-miR-6889-5p
- hsa-miR-655-5p
- hsa-miR-4704-3p
- hsa-miR-3689a-3p
- hsa-miR-6805-5p
- hsa-miR-6754-5p
- hsa-miR-3925-3p
- hsa-miR-218-5p
- hsa-miR-30b-3p
- hsa-miR-6783-5p
- hsa-miR-125a-3p
- hsa-miR-1207-5p
- hsa-miR-542-5p
- hsa-miR-1273h-5p
- hsa-miR-1915-3p
- hsa-miR-6764-5p
- hsa-miR-149-3p
- hsa-miR-31-5p
- hsa-miR-4329
- hsa-miR-4659a-5p
- hsa-miR-542-3p
- hsa-miR-5581-3p
- hsa-miR-634
- hsa-miR-6124
- hsa-miR-6848-5p
- hsa-miR-6846-5p
- hsa-miR-4251
- hsa-miR-3689c
- hsa-miR-4725-3p
- hsa-miR-377-5p
- hsa-miR-7106-5p
- hsa-miR-30c-2-3p
- hsa-miR-6865-5p
- hsa-miR-4736
- hsa-miR-4668-5p
- hsa-miR-6825-5p
- hsa-miR-4271
- hsa-miR-4425
- hsa-miR-4283
- hsa-miR-6780b-5p
- hsa-miR-7150
- hsa-miR-4751
- hsa-miR-6883-5p
- hsa-miR-887-5p
- hsa-miR-4441
- hsa-miR-4316
- hsa-miR-6785-5p
- hsa-miR-6872-3p
- hsa-miR-4763-3p
- hsa-miR-4696
- hsa-miR-6796-3p

microRNA set: DPM2
